Organism: Rattus norvegicus
Source: Alliance of Genome Resources disease annotations
Evidence codes: IEA electronic annotation

Associated genes (9):
- Abcb1a (ATP binding cassette subfamily B member 1A): implicated via orthology, IEA based on ABCB1 (Hsa)
- Abcb1b (ATP-binding cassette, sub-family B member 1B): implicated via orthology, IEA based on ABCB1 (Hsa)
- Cd86 (CD86 molecule): marker via orthology, IEA based on CD86 (Hsa)
- Cxcl10 (C-X-C motif chemokine ligand 10): marker via orthology, IEA based on CXCL10 (Hsa)
- Fcgr3a (Fc gamma receptor 3A): implicated via orthology, IEA based on FCGR3A (Hsa)
- Ifnl3 (interferon, lambda 3): implicated via orthology, IEA based on IFNL3 (Hsa)
- Tcn2 (transcobalamin 2): marker via orthology, IEA based on TCN2 (Hsa)
- Tnf (tumor necrosis factor): marker via orthology, IEA based on TNF (Hsa)
- Tslp (thymic stromal lymphopoietin): implicated via orthology, IEA based on Tslp (Mmu)

Disease: cryoglobulinemia
A hypersensitivity reaction type IV disease that involves large amounts of cryoglobulins in the blood which become thick or gel-like in cold temperatures.
Identifier: DOID:2917
Synonyms: cryoglobulinemias; cryoimmunoglobulinaemia
Parent terms: is a hypersensitivity reaction type IV disease; is a vascular hemostatic disease; is a Paraproteinemias
